Compound: WAY-333200
Species: Homo sapiens
Database: Probes & Drugs

Targets (4):
- FFP: biochemical pActivity 4.4
- SMN1 (survival of motor neuron 1, telomeric): biochemical pActivity 4.9
- TGR: biochemical pActivity 4.6
- ALDH1A1 (aldehyde dehydrogenase 1 family member A1): biochemical pActivity 4.45
